Transcription factor: Sall1 (spalt like transcription factor 1)
Species: Mus musculus
Database: DoRothEA, low-confidence levels D and E
Confidence scale: A (highest, curated) to E (lowest, predicted from motifs or co-expression)

Confidence E, negative mode of regulation (79):
1500009L16Rik, Ackr2, Acsm3, AI467606, Ap1m2, Bambi, Bcl11b, Bik, Cacna1g, Cacna2d2, Cxcl14, D630045J12Rik, Dcbld1, Dennd2d, Dio2, Ehf, Ephb4, Ern2, Fam171a2, Fam3d, Fgfr2, Foxl1, Gabrg2, Gfap, Gng4,
Grhl2, Hhip, Hsd17b2, Jchain, Jph4, Kcnk1, Kcnk13, Kcnn1, Lamc3, Large2, Lgr5, Mal2, Mctp2, Megf10, Mmd2, Mpped1, Nectin4, Nr1h4, Nrg1, Ogdhl, Otulinl, Paqr5, Pcp4, Pkp2, Plpp2,
Pou3f3, Prss16, Psd4, Ptgdr2, Ptger2, Ptk7, Ptpn3, Rap1gap, Rgs7, Rnf128, Ror2, Runx2, Sall3, Sdc1, Shd, Slc12a8, Slc27a2, Slc38a3, Slc9a7, Snap91, Spocd1, Stxbp5l, Tenm4, Tmem125, Tmem132c,
Trpa1, Tspan13, Vopp1, Wnt4
